NKX2-5 (NK2 homeobox 5)
Homo sapiens, ChEA3 tissue library, lymphatic

Content: genes co-expressed with the factor in samples of this tissue

Co-expressed genes (300):
EPHA8, NFE2, GP9, KAZALD1, APLNR, CRABP1, TLX1, TCF21, NKX2-3, GFRA2, MADCAM1, NR5A1, SLC16A9, HBA1, SLC25A37, CPB1, ASTN1, LAMC3, HBA2, C1QC, GDPD2, ARHGEF40, FRZB, LRRC25, PLVAP,
AMHR2, DPEP1, TMCC2, SIGLEC11, CD5L, ALAS2, WDR86, PLXNB2, FCGRT, HBM, AQP12A, EMID1, RASL11B, LY6G6F, GYPB, EPB42, REG3G, CDK2AP2P3, P3H2, CCM2L, HBQ1, AHSP, CTRB1, PNLIPRP2, PITPNM3,
CTRB2, INS, AQP12B, CHGA, RIPOR3, CELA3A, CPA1, CPA2, SYCN, CLPS, CEL, AC104389.1, TRIM10, GATA1, PLA2G1B, GP2, GCG, KAZN, RBPJL, HK3, C1QA, AIF1L, SPTA1, GPBAR1, GYPA,
HBG1, PTF1A, PRSS1, HBZ, HBE1, CCKAR, MEST, HBG2, CSF1R, PF4, HBBP1, DLK1, PDLIM2, CFP, AP2A2, SERPINI2, STAB1, KCNK16, IL34, RP6-149D17.1, SERPINA5, CDH4, LILRB5, SLC40A1, CRYBA2,
CTRC, AFAP1L2, ADRA1B, TBX2, HEMGN, BTBD17, SFRP5, CRHBP, MAFB, NOX5, FHOD1, PNLIPRP1, ARAP1, NKX6-1, SPTB, NOS3, ANK1, PHOSPHO1, ADRA2B, SLIT2, TRIM58, CXCR2P1, EMILIN1, SLC4A1, PTPRH,
PTGER4P3, RHAG, SST, BRINP2, PTGER4P2, EXOC3L1, PDGFRB, PLEKHG5, TUBB1, LRFN2, SMTNL2, NDST1, SH3BP2, TNS3, OR5AO1P, STAB2, JDP2, KEL, DAAM2, ATG16L2, RP13-52K8.1, PGM5P4, RP11-807H22.6, P2RY6, EDN3,
S100A12, ITGA1, IGF2, RTN1, SDC3, SUCNR1, EFNB1, CELA3B, PCDH17, CSF3R, LILRB2, C2CD2, C1QB, FGF12, OLFML2A, FBLN5, VCAM1, AC255361.1, MEIS1, TMTC1, GDPD5, CEACAM4, SPIC, ARHGAP28, TLE2,
XPO7, ETS2, OPCML, IL1R2, MAGEL2, ADAMTS2, PPBP, CHRM4, FAM110B, AC008984.7, KRT35, ITGA2B, HMOX1, RGL1, HMBS, PCDH12, HCK, PTGER1, CLIC5, NUP58P1, GFRA3, KCNJ5, PLPPR5, RENBP, ADAMTS5,
MYO7B, OSBP2, RP11-676B18.2, AC079325.6, RP11-848G14.5, PPY, CD163, CD68, XK, SLC11A1, VSIR, SPINK1, IGSF21, FXYD6, SIGLEC16, ADRA1D, ANGEL1, ABLIM2, NLRC4, CFTR, SEMA6D, RNF186, LILRB3, VWA5B2, LY6G6D,
KLF1, PDGFRA, CPLX3, TAS2R40, TMEM196, PCDH7, RUNDC3A, CDK2AP2P2, LTBP4, CD36, PTPRB, PRSS35, RP3-400B16.2, PRSS3P2, SEPTIN4, NGFR, KRT18P22, RP11-925D8.3, CEACAM3, OIT3, TPO, DNASE1L3, CPNE4, PWWP2B, KLF14,
KCNT1, NKD2, GSDMC, CTD-3088G3.8, SDK1, INSR, RP11-889L3.1, COL6A6, NYNRIN, BPGM, PEAK1, OR5BQ1P, GATA5, AQP8, RP11-648L3.1, RAB11FIP5, P2RY13, PACS2, CR1, SLC9A5, OR5BP1P, RP11-62G11.1, GRN, SAMD11, HOMER3,
SHISA7, MCOLN1, CDH11, ARVCF, CXCR1, VNN2, MFSD2B, CETP, SPI1, EHBP1L1, MYO15B, MIMS3P, DENND2B, CD300A, PDE2A, PRR5L, RP11-494K3.2, EIF4A1P1, GPR88, NCOA4, ATP1B2, CD163L1, SIGLEC9, CROCC2, TNS1
